Disease: cataract 34 multiple types
Species: Rattus norvegicus
Database: Alliance of Genome Resources disease annotations
Description: A cataract that has material basis in variation in the region 1p34.3-p32.2.
Identifier: DOID:0110230
Synonyms: autosomal recessive congenital cataract 3; cataract 34 multiple types with or without microcornea; CATC3; CTRCT34
Parent terms: is a cataract
Evidence codes: IEA electronic annotation

Associated genes (1):
- Foxe3 (forkhead box E3): implicated via orthology, IEA based on FOXE3 (Hsa)
